PMC2907250__F1
Homo sapiens, Harmonizome dataset PFOCR Pathway Figure Associations 2023

The three top ranked pathways in this study.'Syndecan-1-mediated signaling events' from PID; (B) 'Signaling of hepatocyte growth factor (c-Met)' from BioCarta; (C) 'Growth hormone signaling pathways' from BioCarta (Pathway Figure Optical Character Recognition, )

Study: PMC2907250
Link: https://pfocr.wikipathways.org/figures/PMC2907250__F1.html
Set type: pathway

Genes (14):
- BSG (basigin (Ok blood group))
- CASK (calcium/calmodulin dependent serine protein kinase)
- CRK (CRK proto-oncogene, adaptor protein)
- GRB2 (growth factor receptor bound protein 2)
- HGF (hepatocyte growth factor)
- HPSE (heparanase)
- HRAS (HRas proto-oncogene, GTPase)
- JUN (Jun proto-oncogene, AP-1 transcription factor subunit)
- MET (MET proto-oncogene, receptor tyrosine kinase)
- PRKACA (protein kinase cAMP-activated catalytic subunit alpha)
- PRKCA (protein kinase C alpha)
- PTEN (phosphatase and tensin homolog)
- PTPN11 (protein tyrosine phosphatase non-receptor type 11)
- TG (thyroglobulin)
